Organism: Bos taurus
Source: Gene Ontology annotations
Aspect: molecular function
Evidence codes: IBA biological aspect of ancestor; IEA electronic annotation

Genes annotated directly (5):
- UNC5A: enables, IEA
- UNC5B: enables, IEA
- UNC5C: enables, IEA
- UNC5CL (unc-5 family C-terminal like): enables, IEA; IBA
- UNC5D: enables, IEA; IBA

GO term: netrin receptor activity
Combining with a netrin signal and transmitting the signal from one side of the membrane to the other to initiate a change in cell activity.
Identifier: GO:0005042
Parent terms: is a transmembrane signaling receptor activity
